Organism: Caenorhabditis elegans
Source: Alliance of Genome Resources disease annotations
Evidence codes: IEA electronic annotation

Associated genes (1):
- sta-1 (Signal transducer and activator of transcription 1): implicated via orthology, IEA based on STAT5B (Hsa), stat5a (Dre)

Disease: growth hormone insensitivity syndrome with immune dysregulation 1
A syndrome that is characterized by short stature due to insensitivity to growth hormone and that has material basis in homozygous mutation in the STAT5B gene on chromosome 17q21.
Identifier: DOID:0080836
Synonyms: GHISID1; growth hormone insensitivity due to postreceptor defect; growth hormone insensitivity syndrome with immune dysregulation 1, autosomal recessive; growth hormone insensitivity with immune dysregulation 1; growth hormone insensitivity with immune dysregulation 1, autosomal recessive; growth hormone insensitivity with immunodeficiency
Parent terms: is a autosomal recessive disease; is a Growth Hormone Insensitivity with Immune Dysregulation
